# Orf virus ORF026 putative IMV redox protein

Organism: Homo sapiens
Source: Enrichr library Virus-Host PPI P-HIPSTer 2020
Set type: human proteins that interact, or are predicted to interact, with a virus or viral protein
Resource: http://phipster.org/

Genes (42):
- UBD (ubiquitin like modifier D)
- CUL3 (cullin 3)
- CBL (Cbl proto-oncogene)
- TTC13 (tetratricopeptide repeat domain 13)
- ARL2 (ARF like GTPase 2)
- SRC (SRC proto-oncogene, non-receptor tyrosine kinase)
- UBC (ubiquitin C)
- TTC6 (tetratricopeptide repeat domain 6)
- RAD23B (RAD23 nucleotide excision repair protein B)
- ARHGEF4 (Rho guanine nucleotide exchange factor 4)
- DYNC1H1 (dynein cytoplasmic 1 heavy chain 1)
- SUMO2 (small ubiquitin like modifier 2)
- ST13P4 (ST13, Hsp70 interacting protein pseudogene 4)
- ESR1 (estrogen receptor 1)
- ARL11 (ARF like GTPase 11)
- HSPA4 (heat shock protein family A (Hsp70) member 4)
- MSN (moesin)
- STAT1 (signal transducer and activator of transcription 1)
- ARF6 (ARF GTPase 6)
- BAG3 (BAG cochaperone 3)
- CTNNB1 (catenin beta 1)
- FER (FER tyrosine kinase)
- GRB2 (growth factor receptor bound protein 2)
- GFER (growth factor, augmenter of liver regeneration)
- BAG5 (BAG cochaperone 5)
- STAT3 (signal transducer and activator of transcription 3)
- ARFIP2 (ARF interacting protein 2)
- YWHAQ (tyrosine 3-monooxygenase/tryptophan 5-monooxygenase activation protein theta)
- YWHAZ (tyrosine 3-monooxygenase/tryptophan 5-monooxygenase activation protein zeta)
- EP300 (EP300 lysine acetyltransferase)
- APP (amyloid beta precursor protein)
- EZR (ezrin)
- CSE1L (chromosome segregation 1 like)
- TNFRSF21 (TNF receptor superfamily member 21)
- TRIM28 (tripartite motif containing 28)
- NPHP3 (nephrocystin 3)
- EEF2K (eukaryotic elongation factor 2 kinase)
- ST13 (ST13 Hsp70 interacting protein)
- TMTC1 (transmembrane O-mannosyltransferase targeting cadherins 1)
- ALB (albumin)
- DST (dystonin)
- YWHAE (tyrosine 3-monooxygenase/tryptophan 5-monooxygenase activation protein epsilon)
